Gene set: GOBP_KERATINOCYTE_APOPTOTIC_PROCESS
Species: Homo sapiens
Database: MSigDB 2026.2.Hs, GO biological process
Description: keratinocyte apoptotic process
Exact source: GO:0097283

Members (7):
- GSN (gelsolin)
- MIR4516 (microRNA 4516)
- PIAS4 (protein inhibitor of activated STAT 4)
- SERPINB13 (serpin family B member 13)
- SFRP4 (secreted frizzled related protein 4)
- ZFP36 (ZFP36 zinc finger CCCH-type)
- ZFP36L1 (ZFP36 like 1 zinc finger CCCH-type)
